outward rectifier potassium channel activity
Arabidopsis thaliana, Gene Ontology annotations

Enables the transmembrane transfer of a potassium ion by an outwardly-rectifying voltage-gated channel. An outwardly rectifying current-voltage relation is one where at any given driving force the outward flow of K+ ions exceeds the inward flow for the opposite driving force.

Identifier: GO:0015271
Parent terms: is a voltage-gated potassium channel activity
Aspect: molecular function
Evidence codes: IBA biological aspect of ancestor; IDA direct assay; IEA electronic annotation; IMP mutant phenotype

Genes annotated directly (3):
- GORK (gated outwardly-rectifying K+ channel): enables, IDA PMID:11113445; IMP PMID:12671068; IBA; IEA
- KCO1 (Outward rectifying potassium channel protein): enables, IDA PMID:9184204; IBA
- SKOR (STELAR K+ outward rectifier): enables, IDA PMID:9741629; IBA; IEA

Genes annotated directly: enables, IBA (5):
KCO5 KCO6 KCO3 KCO2 TPK4
